GO term: histone H4K20 trimethyltransferase activity
Species: Aspergillus nidulans FGSC A4
Database: Gene Ontology annotations
Description: Catalysis of the reaction: L-lysyl(20)-[histone H4] + 3 S-adenosyl-L-methionine = 3 H+ + N(6),N(6),N(6)-trimethyl-L-lysyl(20)-[histone H4] + 3 S-adenosyl-L-homocysteine. This reaction is the addition of three methyl groups to the lysine residue at position 20 of the histone H4 protein, producing histone H4K20me3.
Identifier: GO:0140943
Synonyms: histone H4K20 trimethylase activity; histone H4K20 trimethylation; histone lysine N-trimethyltransferase activity (H4-K20 specific)
Parent terms: is a histone H4K20 methyltransferase activity
Aspect: molecular function
Evidence codes: IEA electronic annotation

Genes annotated directly (1):
- set9: enables, IEA
